# Ftx

Organism: Homo sapiens
Source: miEAA, NPInter precursor

microRNAs (14):
hsa-mir-107, hsa-mir-150, hsa-mir-181c, hsa-mir-181d, hsa-mir-196a-2, hsa-mir-216b, hsa-mir-222, hsa-mir-24-1, hsa-mir-29c, hsa-mir-30c-1, hsa-mir-32, hsa-mir-320a, hsa-mir-6807, hsa-mir-98
